Organism: Caenorhabditis elegans
Source: WormEnrichr library Anatomic Associations WormBase 2018
Set type: genes associated with an anatomical structure

Genes (13):
ceh-24 cho-1 cog-1 efn-2 flp-12 lim-4 npr-1 sox-3 unc-17 unc-42 unc-7 unc-9 vab-8

Gene list: SMBDR(WBbt:0004975)
